# neutrophil activation involved in immune response

Organism: Homo sapiens
Source: miEAA, miRPathDB GO Biological process mature

microRNAs (9):
- hsa-miR-1296-5p
- hsa-miR-133a-3p
- hsa-miR-133b
- hsa-miR-146a-5p
- hsa-miR-155-5p
- hsa-miR-30a-5p
- hsa-miR-324-3p
- hsa-miR-34a-5p
- hsa-miR-451a
